Organism: Mus musculus
Source: MSigDB 2026.2.Mm, Mammalian Phenotype Ontology

Members (8):
A4gnt Atp2a2 Car2 Car9 Nfkb2 Shh Smad4 Thbs1

Gene set: MP_STOMACH_EPITHELIAL_HYPERPLASIA
increase in the number of normal cells in normal arrangement in the stomach epithelium, typically resulting in increased size
Exact source: MP:0005493
